Organism: Mus musculus
Source: Alliance of Genome Resources disease annotations
Evidence codes: IEA electronic annotation; TAS traceable author statement

Associated genes (1):
- Ercc5 (excision repair cross-complementing rodent repair deficiency, complementation group 5): implicated, TAS (Ercc5<tm3Shm>) PMID:15082767; TAS (Ercc5<tm2Shm>) PMID:15082767; TAS (Ercc5<tm4Shm>) PMID:15082767; 1 more | implicated via orthology, IEA based on ERCC5 (Hsa)

Disease: xeroderma pigmentosum group G
A xeroderma pigmentosum that has material basis in homozygous or compound heterozygous mutation in the ERCC5 gene on chromosome 13q33.
Identifier: DOID:0110849
Synonyms: xeroderma pigmentosum, complementation group G; XP7; XPG; XPGC; XP, group G
Parent terms: is a xeroderma pigmentosum
